Gene set: TG(15:0/18:3(6Z,9Z,12Z)/20:2n6)
Species: Homo sapiens
Database: Harmonizome dataset HMDB Metabolites of Enzymes
Link: http://www.hmdb.ca/metabolites/HMDB43440
Set type: metabolite
Association: protein-metabolite associations by manual literature curation
Measurement: association by literature curation

Genes (34):
- APOA1 (apolipoprotein A1)
- APOA4 (apolipoprotein A4)
- APOA5 (apolipoprotein A5)
- APOB (apolipoprotein B)
- APOC3 (apolipoprotein C3)
- APOE (apolipoprotein E)
- CD36 (CD36 molecule (CD36 blood group))
- CEL (carboxyl ester lipase)
- CES1 (carboxylesterase 1)
- CETP (cholesteryl ester transfer protein)
- CPT1A (carnitine palmitoyltransferase 1A)
- CPT1B (carnitine palmitoyltransferase 1B)
- CPT2 (carnitine palmitoyltransferase 2)
- DGAT1 (diacylglycerol O-acyltransferase 1)
- DGAT2 (diacylglycerol O-acyltransferase 2)
- LIPA (lipase A, lysosomal acid type)
- LIPC (lipase C, hepatic type)
- LIPE (lipase E, hormone sensitive type)
- LIPF (lipase F, gastric type)
- LIPG (lipase G, endothelial type)
- LPL (lipoprotein lipase)
- MGLL (monoglyceride lipase)
- MOGAT1 (monoacylglycerol O-acyltransferase 1)
- MOGAT2 (monoacylglycerol O-acyltransferase 2)
- MOGAT3 (monoacylglycerol O-acyltransferase 3)
- MTTP (microsomal triglyceride transfer protein)
- P4HB (prolyl 4-hydroxylase subunit beta)
- PLB1 (phospholipase B1)
- PNLIP (pancreatic lipase)
- PNLIPRP1 (pancreatic lipase related protein 1)
- PNLIPRP2 (pancreatic lipase related protein 2 (gene/pseudogene))
- PNPLA3 (patatin like domain 3, 1-acylglycerol-3-phosphate O-acyltransferase)
- PNPLA4 (patatin like domain 4, phospholipase and triacylglycerol lipase)
- SLC27A1 (solute carrier family 27 member 1)
